# amyotrophic lateral sclerosis type 8

Organism: Homo sapiens
Source: Rat Genome Database disease ontology annotations
Evidence codes: EXP inferred from experiment; IAGP association of genotype and phenotype

An amyotrophic lateral sclerosis that has material basis in mutation in the VAPB gene on chromosome 20.

Genes annotated directly (1):
- VAPB (VAMP associated protein B and C): EXP from CTD; IAGP from ClinVar; IAGP from OMIM; 3 more

Identifier: DOID:0050752
Synonyms: ALS8; amyotrophic lateral sclerosis 8
Parent terms: is a amyotrophic lateral sclerosis
